PMC7783806 F8
Homo sapiens, Enrichr library PFOCR Pathways 2023

Study: PMC7783806
Set type: genes read from a pathway figure of a published paper
Resource: https://pfocr.wikipathways.org/

Genes (93):
ABL1, AREG, ASXL1, BCR, BHLHE41, CBFA2T3, CBX5, CCNK, CDK13, CSNK2A2, CTBP1, DNM2, DUSP7, DUSP8, EFNB1, EGFR, EGR1, EP300, EPHB1, EPHB3, ERBB2, FLT3, FOXP3, FZD10, FZD3,
GHR, GJB2, GM13305, GPHA2, GRK6, HDAC4, IDH2, IL11, IL11RA, IL11RA1, IL11RA2, JAK2, KCNN4, KRT14, LASP1, LRP5, LTB4R, MAK, MAP2K1, MAP2K2, MAP2K4, MAP3K14, MAP3K8, MAPK1, MAPK10,
MAPK14, MAPK3, MAPK7, MAPK9, MCHR1, MYOG, NCOA1, NCOA2, NCOR2, NFATC2, NFKB1, NME2, PITX1, PLK1, PMCH, POU1F1, PRKACA, PRKCB, PRKD1, PRKG1, PTEN, PTPN1, PTPN2, PTPRG, RARA,
RARB, RARG, ROCK2, RXRA, RXRB, SIRT3, SNAI1, SRC, THRA, TNFRSF1A, TP53, TP53BP2, TRADD, TRIP11, TRP53BP2, TSHR, ZFP652, ZNF652
